HB51 (AT5G03790) (part 4 of 5)
Arabidopsis thaliana, AGRIS AtRegNet

DAP-seq targets, PMID 27203113, continued:
AT5G13181, AT5G13205, AT5G13240, AT5G13250, AT5G13260, AT5G13410, AT5G13500, AT5G13548, AT5G13590, AT5G13610, AT5G13760, AT5G13917, AT5G13940, AT5G13980, AT5G14090, AT5G14230, AT5G14290, AT5G14350, AT5G14360, AT5G14370, AT5G14390, AT5G14410, AT5G14430, AT5G14480, AT5G14500,
AT5G14510, AT5G14580, AT5G14690, AT5G14700, AT5G14710, AT5G14720, AT5G14770, AT5G14850, AT5G14920, AT5G14940, AT5G15010, AT5G15070, AT5G15140, AT5G15175, AT5G15180, AT5G15200, AT5G15220, AT5G15240, AT5G15265, AT5G15270, AT5G15300, AT5G15420, AT5G15480, AT5G15500, AT5G15546,
AT5G15570, AT5G15670, AT5G15710, AT5G15790, AT5G15820, AT5G15948, AT5G15990, AT5G15995, AT5G16030, AT5G16070, AT5G16090, AT5G16110, AT5G16140, AT5G16200, AT5G16300, AT5G16410, AT5G16590, AT5G16700, AT5G16730, AT5G16890, AT5G16900, AT5G16920, AT5G17000, AT5G17010, AT5G17040,
AT5G17070, AT5G17073, AT5G17130, AT5G17140, AT5G17160, AT5G17200, AT5G17262, AT5G17340, AT5G17350, AT5G17370, AT5G17460, AT5G17510, AT5G17560, AT5G17570, AT5G17610, AT5G17650, AT5G17700, AT5G17720, AT5G17795, AT5G17850, AT5G17900, AT5G17930, AT5G17960, AT5G18130, AT5G18140,
AT5G18150, AT5G18230, AT5G18260, AT5G18310, AT5G18362, AT5G18403, AT5G18450, AT5G18460, AT5G18490, AT5G18550, AT5G18590, AT5G18610, AT5G18630, AT5G18633, AT5G18661, AT5G18700, AT5G18750, AT5G18780, AT5G18800, AT5G18840, AT5G18940, AT5G18980, AT5G19015, AT5G19030, AT5G19050,
AT5G19070, AT5G19090, AT5G19095, AT5G19110, AT5G19130, AT5G19150, AT5G19170, AT5G19175, AT5G19221, AT5G19240, AT5G19250, AT5G19257, AT5G19270, AT5G19290, AT5G19340, AT5G19350, AT5G19370, AT5G19440, AT5G19480, AT5G19500, AT5G19540, AT5G19580, AT5G19590, AT5G19640, AT5G19710,
AT5G19740, AT5G19875, AT5G19890, AT5G19920, AT5G20030, AT5G20110, AT5G20165, AT5G20181, AT5G20260, AT5G20440, AT5G20447, AT5G20550, AT5G20660, AT5G20670, AT5G20700, AT5G20736, AT5G20740, AT5G20750, AT5G20810, AT5G20840, AT5G20860, AT5G20885, AT5G20950, AT5G20970, AT5G21020,
AT5G21090, AT5G21100, AT5G21110, AT5G21280, AT5G21378, AT5G21535, AT5G21950, AT5G22020, AT5G22070, AT5G22080, AT5G22090, AT5G22100, AT5G22200, AT5G22270, AT5G22310, AT5G22315, AT5G22355, AT5G22390, AT5G22460, AT5G22560, AT5G22580, AT5G22690, AT5G22788, AT5G22810, AT5G22860,
AT5G22875, AT5G22890, AT5G22930, AT5G22990, AT5G23027, AT5G23100, AT5G23110, AT5G23212, AT5G23235, AT5G23280, AT5G23400, AT5G23430, AT5G23460, AT5G23490, AT5G23510, AT5G23540, AT5G23640, AT5G23650, AT5G23665, AT5G23690, AT5G23700, AT5G23710, AT5G23820, AT5G23840, AT5G23870,
AT5G23900, AT5G23950, AT5G23989, AT5G24000, AT5G24010, AT5G24040, AT5G24070, AT5G24155, AT5G24165, AT5G24170, AT5G24180, AT5G24200, AT5G24206, AT5G24210, AT5G24230, AT5G24240, AT5G24260, AT5G24316, AT5G24318, AT5G24320, AT5G24480, AT5G24570, AT5G24580, AT5G24600, AT5G24610,
AT5G24650, AT5G24680, AT5G24690, AT5G24735, AT5G24740, AT5G24760, AT5G24790, AT5G24830, AT5G24870, AT5G24879, AT5G24890, AT5G24915, AT5G25040, AT5G25050, AT5G25102, AT5G25170, AT5G25210, AT5G25270, AT5G25280, AT5G25290, AT5G25305, AT5G25310, AT5G25360, AT5G25400, AT5G25410,
AT5G25415, AT5G25420, AT5G25422, AT5G25451, AT5G25500, AT5G25530, AT5G25590, AT5G25625, AT5G25640, AT5G25754, AT5G25757, AT5G25800, AT5G25820, AT5G25840, AT5G25850, AT5G25930, AT5G25940, AT5G25955, AT5G25990, AT5G26010, AT5G26015, AT5G26020, AT5G26080, AT5G26090, AT5G26100,
AT5G26130, AT5G26190, AT5G26250, AT5G26260, AT5G26262, AT5G26270, AT5G26280, AT5G26286, AT5G26290, AT5G26582, AT5G26590, AT5G26617, AT5G26620, AT5G26622, AT5G26630, AT5G26640, AT5G26670, AT5G26673, AT5G26700, AT5G26730, AT5G26731, AT5G26749, AT5G26770, AT5G26810, AT5G26970,
AT5G27095, AT5G27160, AT5G27230, AT5G27238, AT5G27280, AT5G27330, AT5G27340, AT5G27345, AT5G27370, AT5G27395, AT5G27400, AT5G27430, AT5G27460, AT5G27480, AT5G27500, AT5G27603, AT5G27606, AT5G27690, AT5G27700, AT5G27760, AT5G27810, AT5G27820, AT5G27850, AT5G27870, AT5G27885,
AT5G27895, AT5G27920, AT5G27930, AT5G27970, AT5G27980, AT5G28010, AT5G28040, AT5G28050, AT5G28052, AT5G28053, AT5G28056, AT5G28065, AT5G28067, AT5G28070, AT5G28141, AT5G28143, AT5G28150, AT5G28170, AT5G28176, AT5G28180, AT5G28200, AT5G28210, AT5G28235, AT5G28240, AT5G28250,
AT5G28253, AT5G28260, AT5G28262, AT5G28280, AT5G28285, AT5G28287, AT5G28300, AT5G28310, AT5G28400, AT5G28442, AT5G28450, AT5G28463, AT5G28465, AT5G28468, AT5G28469, AT5G28470, AT5G28491, AT5G28495, AT5G28500, AT5G28523, AT5G28524, AT5G28535, AT5G28545, AT5G28550, AT5G28560,
AT5G28580, AT5G28600, AT5G28605, AT5G28610, AT5G28622, AT5G28641, AT5G28642, AT5G28660, AT5G28664, AT5G28670, AT5G28672, AT5G28673, AT5G28675, AT5G28712, AT5G28720, AT5G28730, AT5G28750, AT5G28773, AT5G28824, AT5G28830, AT5G28885, AT5G28892, AT5G28894, AT5G28897, AT5G28910,
AT5G28916, AT5G28920, AT5G28926, AT5G28930, AT5G28935, AT5G28940, AT5G28960, AT5G28970, AT5G28980, AT5G28996, AT5G29015, AT5G29029, AT5G29031, AT5G29033, AT5G29040, AT5G29562, AT5G29602, AT5G30123, AT5G30584, AT5G30721, AT5G31821, AT5G32037, AT5G32450, AT5G32470, AT5G32471,
AT5G32522, AT5G32540, AT5G32569, AT5G32598, AT5G32610, AT5G32619, AT5G32628, AT5G32630, AT5G32690, AT5G32800, AT5G32900, AT5G32975, AT5G33070, AT5G33075, AT5G33100, AT5G33150, AT5G33175, AT5G33200, AT5G33250, AT5G33253, AT5G33270, AT5G33280, AT5G33300, AT5G33310, AT5G33365,
AT5G33370, AT5G33386, AT5G33390, AT5G33415, AT5G33428, AT5G33436, AT5G33715, AT5G34460, AT5G34500, AT5G34560, AT5G34780, AT5G34790, AT5G34810, AT5G34828, AT5G34832, AT5G34840, AT5G34847, AT5G34849, AT5G34852, AT5G34869, AT5G34871, AT5G34880, AT5G35073, AT5G35130, AT5G35180,
AT5G35200, AT5G35240, AT5G35250, AT5G35280, AT5G35290, AT5G35339, AT5G35340, AT5G35344, AT5G35348, AT5G35356, AT5G35370, AT5G35405, AT5G35413, AT5G35416, AT5G35420, AT5G35425, AT5G35460, AT5G35470, AT5G35480, AT5G35495, AT5G35525, AT5G35526, AT5G35570, AT5G35575, AT5G35580,
AT5G35603, AT5G35605, AT5G35606, AT5G35607, AT5G35610, AT5G35680, AT5G35688, AT5G35690, AT5G35698, AT5G35732, AT5G35735, AT5G35736, AT5G35738, AT5G35777, AT5G35796, AT5G35800, AT5G35802, AT5G35805, AT5G35810, AT5G35890, AT5G35912, AT5G35914, AT5G35915, AT5G35918, AT5G35926,
AT5G35930, AT5G35935, AT5G35940, AT5G35945, AT5G35950, AT5G35960, AT5G35970, AT5G35995, AT5G36002, AT5G36010, AT5G36015, AT5G36080, AT5G36090, AT5G36130, AT5G36160, AT5G36200, AT5G36226, AT5G36230, AT5G36240, AT5G36270, AT5G36293, AT5G36296, AT5G36297, AT5G36300, AT5G36900,
AT5G36937, AT5G36980, AT5G37010, AT5G37017, AT5G37070, AT5G37080, AT5G37120, AT5G37130, AT5G37150, AT5G37200, AT5G37310, AT5G37330, AT5G37351, AT5G37360, AT5G37440, AT5G37442, AT5G37460, AT5G37470, AT5G37473, AT5G37474, AT5G37476, AT5G37478, AT5G37520, AT5G37530, AT5G37550,
AT5G37560, AT5G37610, AT5G37620, AT5G37730, AT5G37732, AT5G37740, AT5G37790, AT5G37860, AT5G37870, AT5G37872, AT5G37880, AT5G37890, AT5G37930, AT5G37950, AT5G37960, AT5G37970, AT5G37980, AT5G37990, AT5G38000, AT5G38005, AT5G38010, AT5G38020, AT5G38030, AT5G38090, AT5G38100,
AT5G38130, AT5G38160, AT5G38192, AT5G38195, AT5G38197, AT5G38200, AT5G38210, AT5G38212, AT5G38220, AT5G38240, AT5G38270, AT5G38275, AT5G38310, AT5G38314, AT5G38340, AT5G38350, AT5G38378, AT5G38383, AT5G38400, AT5G38440, AT5G38500, AT5G38540, AT5G38690, AT5G38700, AT5G38750,
AT5G38760, AT5G38790, AT5G38820, AT5G38830, AT5G38840, AT5G38895, AT5G38900, AT5G38920, AT5G38975, AT5G38980, AT5G39010, AT5G39020, AT5G39230, AT5G39245, AT5G39330, AT5G39365, AT5G39370, AT5G39470, AT5G39471, AT5G39480, AT5G39490, AT5G39520, AT5G39540, AT5G39570, AT5G39600,
AT5G39730, AT5G39865, AT5G39910, AT5G39960, AT5G39970, AT5G39990, AT5G40000, AT5G40040, AT5G40080, AT5G40140, AT5G40270, AT5G40310, AT5G40316, AT5G40320, AT5G40340, AT5G40450, AT5G40460, AT5G40470, AT5G40570, AT5G40590, AT5G40600, AT5G40605, AT5G40620, AT5G40630, AT5G40640,
AT5G40690, AT5G40720, AT5G40790, AT5G40810, AT5G40860, AT5G40900, AT5G40945, AT5G40960, AT5G41050, AT5G41071, AT5G41100, AT5G41130, AT5G41170, AT5G41180, AT5G41265, AT5G41310, AT5G41350, AT5G41380, AT5G41400, AT5G41401, AT5G41420, AT5G41440, AT5G41470, AT5G41605, AT5G41614,
AT5G41630, AT5G41660, AT5G41670, AT5G41720, AT5G41750, AT5G41760, AT5G41761, AT5G41774, AT5G41890, AT5G41940, AT5G41950, AT5G42000, AT5G42010, AT5G42070, AT5G42110, AT5G42150, AT5G42170, AT5G42200, AT5G42203, AT5G42210, AT5G42223, AT5G42232, AT5G42235, AT5G42250, AT5G42280,
AT5G42370, AT5G42410, AT5G42420, AT5G42490, AT5G42500, AT5G42504, AT5G42530, AT5G42560, AT5G42591, AT5G42620, AT5G42635, AT5G42640, AT5G42645, AT5G42660, AT5G42680, AT5G42690, AT5G42720, AT5G42740, AT5G42760, AT5G42785, AT5G42825, AT5G42840, AT5G42850, AT5G42910, AT5G42930,
AT5G42940, AT5G43040, AT5G43065, AT5G43120, AT5G43150, AT5G43260, AT5G43410, AT5G43420, AT5G43455, AT5G43540, AT5G43560, AT5G43620, AT5G43640, AT5G43670, AT5G43680, AT5G43710, AT5G43740, AT5G43745, AT5G43770, AT5G43790, AT5G43830, AT5G43870, AT5G43920, AT5G43930, AT5G44000,
AT5G44010, AT5G44020, AT5G44050, AT5G44060, AT5G44065, AT5G44150, AT5G44170, AT5G44250, AT5G44255, AT5G44265, AT5G44300, AT5G44350, AT5G44360, AT5G44375, AT5G44390, AT5G44400, AT5G44417, AT5G44418, AT5G44440, AT5G44470, AT5G44495, AT5G44530, AT5G44555, AT5G44565, AT5G44568,
AT5G44570, AT5G44572, AT5G44574, AT5G44578, AT5G44580, AT5G44590, AT5G44660, AT5G44680, AT5G44820, AT5G44830, AT5G44840, AT5G44850, AT5G44860, AT5G44894, AT5G44910, AT5G44920, AT5G44970, AT5G44980, AT5G44990, AT5G45030, AT5G45095, AT5G45113, AT5G45120, AT5G45170, AT5G45200,
AT5G45210, AT5G45230, AT5G45240, AT5G45275, AT5G45276, AT5G45280, AT5G45350, AT5G45430, AT5G45470, AT5G45475, AT5G45480, AT5G45500, AT5G45510, AT5G45530, AT5G45560, AT5G45580, AT5G45630, AT5G45640, AT5G45650, AT5G45715, AT5G45720, AT5G45730, AT5G45760, AT5G45775, AT5G45780,
AT5G45790, AT5G45840, AT5G45850, AT5G45880, AT5G45960, AT5G45973, AT5G46000, AT5G46010, AT5G46070, AT5G46080, AT5G46100, AT5G46115, AT5G46120, AT5G46140, AT5G46150, AT5G46160, AT5G46170, AT5G46195, AT5G46220, AT5G46295, AT5G46310, AT5G46325, AT5G46450, AT5G46530, AT5G46580,
AT5G46595, AT5G46600, AT5G46610, AT5G46630, AT5G46645, AT5G46660, AT5G46710, AT5G46730, AT5G46820, AT5G46840, AT5G46873, AT5G46874, AT5G46890, AT5G46900, AT5G46950, AT5G47000, AT5G47020, AT5G47050, AT5G47060, AT5G47070, AT5G47090, AT5G47150, AT5G47160, AT5G47225, AT5G47229,
AT5G47250, AT5G47290, AT5G47310, AT5G47390, AT5G47400, AT5G47480, AT5G47530, AT5G47550, AT5G47590, AT5G47920, AT5G47928, AT5G47940, AT5G47950, AT5G47970, AT5G47980, AT5G48020, AT5G48110, AT5G48130, AT5G48140, AT5G48175, AT5G48210, AT5G48290, AT5G48310, AT5G48370, AT5G48412,
AT5G48420, AT5G48465, AT5G48490, AT5G48500, AT5G48510, AT5G48540, AT5G48560, AT5G48570, AT5G48590, AT5G48605, AT5G48610, AT5G48657, AT5G48675, AT5G48710, AT5G48790, AT5G48800, AT5G48830, AT5G48860, AT5G48900, AT5G49090, AT5G49110, AT5G49120, AT5G49138, AT5G49140, AT5G49250,
AT5G49280, AT5G49334, AT5G49370, AT5G49380, AT5G49390, AT5G49448, AT5G49525, AT5G49530, AT5G49610, AT5G49640, AT5G49665, AT5G49770, AT5G49780, AT5G49790, AT5G49800, AT5G49840, AT5G49850, AT5G49870, AT5G49990, AT5G50010, AT5G50011, AT5G50012, AT5G50060, AT5G50120, AT5G50150,
AT5G50170, AT5G50175, AT5G50180, AT5G50220, AT5G50290, AT5G50315, AT5G50350, AT5G50361, AT5G50410, AT5G50460, AT5G50740, AT5G50760, AT5G50805, AT5G50830, AT5G50840, AT5G50860, AT5G50910, AT5G50915, AT5G50940, AT5G51080, AT5G51130, AT5G51310, AT5G51390, AT5G51470, AT5G51500,
AT5G51520, AT5G51560, AT5G51580, AT5G51590, AT5G51670, AT5G51680, AT5G51730, AT5G51740, AT5G51770, AT5G51780, AT5G51790, AT5G51800, AT5G51812, AT5G51845, AT5G51880, AT5G51900, AT5G51930, AT5G52055, AT5G52065, AT5G52130, AT5G52140, AT5G52145, AT5G52150, AT5G52220, AT5G52270,
AT5G52280, AT5G52390, AT5G52420, AT5G52430, AT5G52500, AT5G52530, AT5G52610, AT5G52650, AT5G52680, AT5G52690, AT5G52700, AT5G52720, AT5G52740, AT5G52760, AT5G52790, AT5G52820, AT5G52840, AT5G52850, AT5G52882, AT5G52890, AT5G52940, AT5G52990, AT5G53020, AT5G53030, AT5G53100,
AT5G53140, AT5G53144, AT5G53205, AT5G53220, AT5G53320, AT5G53380, AT5G53410, AT5G53420, AT5G53451, AT5G53480, AT5G53486, AT5G53490, AT5G53500, AT5G53570, AT5G53670, AT5G53680, AT5G53720, AT5G53742, AT5G53770, AT5G53780, AT5G53800, AT5G53815, AT5G53820, AT5G53830, AT5G53900,
AT5G53920, AT5G53940, AT5G53960, AT5G54010, AT5G54020, AT5G54130, AT5G54145, AT5G54148, AT5G54165, AT5G54200, AT5G54215, AT5G54220, AT5G54240, AT5G54300, AT5G54340, AT5G54360, AT5G54400, AT5G54520, AT5G54530, AT5G54531, AT5G54540, AT5G54585, AT5G54661, AT5G54700, AT5G54790,
AT5G54830, AT5G54870, AT5G54980, AT5G55040, AT5G55050, AT5G55110, AT5G55125, AT5G55131, AT5G55140, AT5G55180, AT5G55340, AT5G55370, AT5G55440, AT5G55460, AT5G55505, AT5G55530, AT5G55580, AT5G55620, AT5G55640, AT5G55660, AT5G55770, AT5G55780, AT5G55856, AT5G55896, AT5G55900,
AT5G55960, AT5G55970, AT5G56040, AT5G56050, AT5G56060, AT5G56070, AT5G56075, AT5G56160, AT5G56240, AT5G56310, AT5G56367, AT5G56452, AT5G56460, AT5G56480, AT5G56530, AT5G56560, AT5G56570, AT5G56670, AT5G56770, AT5G56840, AT5G56850, AT5G56865, AT5G56890, AT5G56900, AT5G56960,
AT5G56975, AT5G56980, AT5G57000, AT5G57010, AT5G57060, AT5G57070, AT5G57123, AT5G57150, AT5G57170, AT5G57210, AT5G57330, AT5G57340, AT5G57345, AT5G57391, AT5G57400, AT5G57460, AT5G57480, AT5G57510, AT5G57570, AT5G57610, AT5G57625, AT5G57655, AT5G57670, AT5G57700, AT5G57710,
AT5G57720, AT5G57770, AT5G57785, AT5G57790, AT5G57830, AT5G57970, AT5G58150, AT5G58200, AT5G58300, AT5G58330, AT5G58390, AT5G58400, AT5G58410, AT5G58412, AT5G58420, AT5G58510, AT5G58530, AT5G58595, AT5G58620, AT5G58660, AT5G58680, AT5G58720, AT5G58784, AT5G58820, AT5G58900,
AT5G58920, AT5G59050, AT5G59100, AT5G59130, AT5G59230, AT5G59350, AT5G59360, AT5G59480, AT5G59490, AT5G59650, AT5G59732, AT5G59760, AT5G59770, AT5G59790, AT5G59940, AT5G59990, AT5G60000, AT5G60010, AT5G60022, AT5G60080, AT5G60090, AT5G60160, AT5G60190, AT5G60320, AT5G60335,
AT5G60370, AT5G60380, AT5G60430, AT5G60460, AT5G60553, AT5G60610, AT5G60670, AT5G60680, AT5G60700, AT5G60710, AT5G60760, AT5G60966, AT5G60978, AT5G60980, AT5G61140, AT5G61170, AT5G61220, AT5G61240, AT5G61280, AT5G61290, AT5G61340, AT5G61345, AT5G61370, AT5G61412, AT5G61490,
AT5G61510, AT5G61550, AT5G61570, AT5G61660, AT5G61670, AT5G61710, AT5G61800, AT5G61890, AT5G61970, AT5G61990, AT5G61997, AT5G62110, AT5G62340, AT5G62350, AT5G62360, AT5G62370, AT5G62420, AT5G62440, AT5G62460, AT5G62580, AT5G62620, AT5G62623, AT5G62660, AT5G62720, AT5G62730,
AT5G62750, AT5G62780, AT5G62860, AT5G62890, AT5G63063, AT5G63065, AT5G63070, AT5G63085, AT5G63087, AT5G63130, AT5G63135, AT5G63168, AT5G63180, AT5G63190, AT5G63225, AT5G63260, AT5G63280, AT5G63370, AT5G63410, AT5G63520, AT5G63550, AT5G63680, AT5G63905, AT5G63940, AT5G63960,
AT5G63990, AT5G64030, AT5G64100, AT5G64110, AT5G64120, AT5G64130, AT5G64170, AT5G64250, AT5G64320, AT5G64341, AT5G64342, AT5G64343, AT5G64400, AT5G64401, AT5G64420, AT5G64430, AT5G64550, AT5G64552, AT5G64590, AT5G64640, AT5G64650, AT5G64690, AT5G64735, AT5G64816, AT5G64980,
AT5G65100, AT5G65166, AT5G65180, AT5G65207, AT5G65240, AT5G65305, AT5G65340, AT5G65360, AT5G65380, AT5G65470, AT5G65590, AT5G65615, AT5G65650, AT5G65660, AT5G65676, AT5G65687, AT5G65880, AT5G65900, AT5G65910, AT5G65925, AT5G66050, AT5G66150, AT5G66211, AT5G66260, AT5G66310,
AT5G66420, AT5G66430, AT5G66440, AT5G66550, AT5G66580, AT5G66590, AT5G66650, AT5G66710, AT5G66720, AT5G66740, AT5G66815, AT5G66817, AT5G66820, AT5G66910, AT5G66950, AT5G66960, AT5G66985, AT5G67020, AT5G67130, AT5G67245, AT5G67350, AT5G67385, AT5G67390, AT5G67411, AT5G67430,
AT5G67460, AT5G67610, ATA1, ATA27, ATATH8, ATAUX2-11, ATB BETA, ATB' ALPHA, ATBETAFRUCT4, ATC, ATCAD4, ATCHR12, ATCHX1, ATCHX13, ATCOAE, ATCS, ATCSLA09, ATCSLA15, ATCSLB05, ATCTH, ATDOF4.2, ATE1, ATE2F2, ATERDJ2A, ATERDJ2B,
ATG12A, ATG18D, ATG2, ATG8B, ATG8D, ATG8E, ATG8H, ATGA2OX1, ATGLR1.2, ATH1, ATH9, ATHB13, ATHM3, ATI1, AtIPCS1, ATJ1, ATK4, ATL15, ATL4, ATL4H, ATL5, ATL63, ATM, ATM1, ATM2,
ATMAP65-6, ATMDAR2, ATML1, ATMPK8, ATMS1, AtMT4b, AtMYB103, ATN1, ATNTT2, AtNug2, ATO, ATOBGM, ATOEP16-2, ATOZI1, ATP5, ATPC1, ATPI4K ALPHA, AtPOT1b, ATPUP20, ATPXG2, ATR2, ATRER1A, ATRER1C1, ATRX, AtRZ-1b,
AtRZ-1c, ATS, ATS3, AtS40-3, ATSAC1B, ATSDI1, AtSec20, ATSK12, ATSPS4F, ATSRL1, ATX1, ATXR2, AUD1, AUF1, AUF2, AUG4, AUL1, AUX1, AVA-P1, AVA-P2, AVA-P4, AVP1, AXR3, AXS2, AZG2,
AZI1, B ALPHA, B120, B70, B73, BAG1, BAG2, BAG4, BAG5, BAK1, BAM1, BAM2, BAM3, BAM4, BAP1, BAP2, BARS1, BAS1, BASL, BAT1, BBD1, BBX12, BBX15, BBX16, BBX18,
BBX21, BBX27, BBX28, BBX30, BBX8, BCA3, BCA4, BCCP2, BCS1, BDG1, BEE1, BEE2, BEE3, BEH2, BEH4, BEL1, BEL10, BES1, BETA-UP, BETA-VPE, BFT, BG1, BG3, BG5, BGAL1,
BGAL10, BGAL12, BGAL14, BGAL15, BGAL17, BGAL4, BGAL5, BGAL7, BGAL8, BGLU1, BGLU14, BGLU15, BGLU18, BGLU19, BGLU22, BGLU24, BGLU25, BGLU27, BGLU28, BGLU29, BGLU31, BGLU32, BGLU34, BGLU40, BGLU44,
BGLU45, BGLU6, BGLU8, BGLU9, bHLH071, bHLH093, BHLH101, bHLH115, BHLH32, BHLH92, BIL4, BIM2, BIN2, BIO2, BIOF, BIP1, BIP3, BKI1, BLH1, BLH11, BLH2, BLH3, BLH4, BLH5, BLH8,
BLI, BLT, BME3, BNQ2, BOB1, BON1, BON3, BOP1, BOP2, BOR1, BPA1, BPC1, BPEp, BPS2, BR6OX1, BR6OX2, BRC1, BRCA2B, BRD4, BRG1, BRG2, BRH1, BRI1, BRK1, BRL1,
BRL2, BRL3, BRU6, BRX-LIKE3, BRXL4, BS1, BSK1, BSK11, BSK2, BSK3, BSK5, BSK6, BSM, BSMT1, BST1, BSU1, BT1, BTF3, BTI1, BTI3, BTS, BUD2, BXL1, BXL2, bZIP,
bZIP1, bZIP16, BZIP17, bZIP19, bZIP2, BZIP25, BZIP27, bZIP3, BZIP34, bZIP43, bZIP44, bZIP48, bZIP5, bZIP58, BZIP60, BZIP61, bZIP7, bZIP75, BZIP9, C/VIF1, C4H, CA2, CAC2, CAD1, CAD5,
CAD6, CAD9, CAF1a, CAF1b, CAK4, CAL, CALS1, CAM2, CAM3, CAM5, CAM6, CAM7, CAM8, CAMBP25, CAN, Cand1, Cand2, Cand3, Cand7, Cand8, CARB, CASP3, CASP4, CAT2, CAT3,
CAT6, CAX1, CAX2, CAX3, CAX4, CAX5, CAX7, CB5-E, CBF1, CBF2, CBF4, CBL, CBL1, CBL10, CBL2, CBL9, CBP20, CBP60G, CBR, CBSX6, CCB1, CCD7, CCD8, CcdA, CCH,
CCL, CCR1, CCR2, CCR3, CCS52A2, CCT, CDC20.2, CDF1, CDG1, CDKB1;2, CDPK19, CDPK9, CDS2, CEF, CEP1, CEP2, CEP3, CER1, CER3, CER4, CES, CES101, CESA1, CESA10, CESA2,
CESA5, CESA6, CFM3A, CGLD27, CH1, CHAL, CHI, CHIP, ChlAKR, CHLM, CHR18, CHR23, CHR34, CHR4, CHX11, CHX12, CHX15, CHX16, CHX17, CHX21, CHX23, CHX25, CHX27, CHX3, CHX9,
CIA2, cICDH, CID10, CID11, CID12, CID13, CID6, CID9, CINV1, CINV2, CIP1, CIP111, CIP4.1, CIP7, CIPK1, CIPK12, CIPK15, CIPK16, CIPK17, CIPK2, CIPK20, CIPK21, CIPK23, CIPK25, CIPK5,
CIPK7, CIPK8, CIPK9, CK1, CKI1, ckl10, ckl12, CKL13, ckl5, CKL6, ckl8, CKX1, CKX2, CKX3, CKX5, CKX7, CLC-A, CLC-B, CLC-C, CLE1, CLE12, CLE14, CLE16, CLE17, CLE18,
CLE19, CLE2, CLE21, CLE26, CLE27, CLE4, CLE40, CLE41, CLE43, CLE5, CLE7, CLH1, CLL1, CLL2, CLPP5, CLPR4, CLT3, CLUB, CLV3, CM3, CML11, CML23, CML30, CML37, CML41,
CMPG1, CMT3, CNBT1, CNGC12, CNGC17, CNGC18, CNGC4, CNX5, CNX7, COB, COBL6, COBL8, COI1, COL4, COL5, COL9, COP1, COPT2, COPT3, COR27, COR314-TM2, COR413-PM2, COR47, COV1, COX15,
CP1, CPC, CPD, CPK14, CPK20, CPK21, CPK23, CPK26, CPK32, CPK4, CPK6, CPL3, CPN20, CPSF100, CPSF160, cPT5, CPUORF47, CPZ, CRA1, CRC, CRCK3, CRF1, CRF10, CRF11, CRF2,
CRF3, CRF4, CRF7, CRK, CRK1, CRK10, CRK2, CRK20, CRK22, CRK24, CRK25, CRK26, CRK3, CRK30, CRK36, CRK37, CRK39, CRK4, CRK41, CRK5, CRLK1, CRLK2, CRP4, CRR2, CRR42,
CRR6, CRR7, CRT1, CRTISO, CRU2, CRU3, CRY1, CRY2, CSA1, CSD2, CSD3, CSLA02, CSLA03, CSLA10, CSLA11, CSLB02, CSLB04, CSLC04, CSLC12, CSLC5, CSLC6, CSLD5, CSLE1, CSLG1, CSLG2,
CSLG3, CSN5A, CSN5B, CST, CSTF77, CSY1, CT-BMY, CTC1, CTF18, CuAO1, CUC1, CUC2, CUC3, CVL1, CVP2, CW14, CW9, CWINV2, cwINV6, CXE16, CXE20, CXE5, CXIP2, CYC3B, CYCA1;1,
CYCA2;1, CYCA2;3, CYCA2;4, CYCA3;2, CYCA3;3, CYCA3;4, CYCB2;1, CYCB2;3, CYCD1;1, CYCD3;1, CYCD3;3, CYCD4;1, CYCD6;1, CYCH;1, CYCJ18, cycp3;1, CYCP3;2, CYCP4;1, CYCP4;2, CYCT1;1, CYN, CYP51G1, CYP702A3, CYP702A5, CYP702A6,
CYP702A7P, CYP702A8, CYP705A1, CYP705A12, CYP705A13, CYP705A20, CYP705A21, CYP705A24, CYP705A3, CYP705A33, CYP705A4, CYP705A5, CYP705A9, CYP706A1, CYP706A2, CYP706A5, CYP707A1, CYP707A2, CYP707A3, CYP708A2, CYP710A1, CYP710A2, CYP710A3, CYP710A4, CYP711A1,
CYP714A1, CYP715A1, CYP716A1, CYP716A2, CYP71A15, CYP71A16, CYP71A19, CYP71A20, CYP71A21, CYP71A24, CYP71B11, CYP71B12, CYP71B14, CYP71B19, CYP71B22, CYP71B25, CYP71B26, CYP71B27, CYP71B30P, CYP71B33, CYP71B34, CYP71B35, CYP71B37, CYP71B38, CYP71B4,
CYP71B6, CYP71B7, CYP724A1, CYP72A14, CYP72A15, CYP72A9, CYP72C1, CYP735A2, CYP76C2, CYP76C4, CYP78A5, CYP78A6, CYP78A7, CYP78A9, CYP79B2, CYP79C1, CYP79C2, CYP79F1, CYP81D6, CYP81D7, CYP81F3, CYP81F4, CYP81H1, CYP82C4, CYP82F1,
CYP84A4, CYP86A1, CYP86A7, CYP86C1, CYP87A2, CYP89A2, CYP89A7, CYP90D1, CYP91A2, CYP94B1, CYP94C1, CYP94D2, CYP96A1, CYP96A12, CYP96A13, CYP96A15, CYP96A4, CYP96A5, CYP96A8, CYP98A3, CYSD1, CYSD2, CYT1, CYTC-1, D6PK,
DA1, DAA1, DABB1, DAD1, DAG2, DAR2, DAR4, DAR7, DAYSLEEPER, DAZ1, DAZ2, DBP1, DCF, DCL1, DCL2, DCL3, DD18, DDB2, DDF1, ddf2, DEAR2, DEG3, DELTA-TIP, DEP, DES-1-LIKE,
DES1, DEX1, DFL1, DGD2, DGK3, DGK4, DGK7, DGL, DGL1, DGR2, DGS1, DHDPS1, DI21, DIC3, DIM1B, DIN2, DIN4, DIP2, DIR6, DIS2, DL1C, DL1D, DME, DML1, DML2,
DML3, DMR6, DMS11, DND1, DNMT2, DOF1, DOF2, DOF2.4, DOF4.3, DOF4.5, DOF4.7, DOF6, DOG1, DOGT1, DOT4, DOT5, DPA, DPA4, DPE1, DRB2, DRB3, DRD1, DREB1A, DREB26, DREB2B,
DRM2, DRNL, DRP3A, DRP5A, DRT100, DRT112, DSS1(V), DTA2, DUF 10, DUF6, DUF7, DUR, DUR3, DVL21, DWA2, DWA3, DWF1, DWF4, DWF5, DXPS1, DYL1, E1 ALPHA, E12A11, E13L3, EBF1,
ECHID, ECR1, ECS1, ECT10, ECT3, ECT5, ECT8, EDA11, EDA12, EDA2, EDA21, EDA24, EDA30, EDA31, EDA32, EDA39, EDA40, EDA5, EDA6, EDD1, EDM2, EDR2, EDS5, EER4, EFS,
EGL3, EHD1, EHD2, EIF2, EIF2 GAMMA, EIF3C, EIF4G, eIF6A, eIF6B, eIFiso4G2, EIL3, EIN2, EIR1, ELF3, ELF4, ELF4-L2, ELF4-L3, ELF5A-1, ELF7, ELF8, ELI3-1, ELP, ELP6, EMB1025, EMB1030,
emb1067, emb1187, emb1211, EMB1241, emb1345, EMB140, emb1441, emb1507, emb1579, EMB175, EMB1873, EMB1895, emb1997, emb2204, EMB2247, EMB2271, EMB2279, EMB2296, emb2410, emb2411, EMB2423, EMB25, EMB2656, EMB269, EMB2729,
emb2738, emb2739, EMB2753, EMB2758, EMB2763, EMB2771, EMB2773, EMB2788, EMB2794, EMB2813, EMB2816, EMB3006, EMB3011, EMB3108, EMB3114, EMB3119, EMB3129, EMB3135, EMB3147, EMB975, EMB976, EME1B, EMF1, EML4, EMS1
